phosphoglycolate phosphatase activity
Candida albicans SC5314, Gene Ontology annotations

Catalysis of the reaction: 2-phosphoglycolate + H2O = glycolate + phosphate.

Identifier: GO:0008967
Parent terms: is a phosphatase activity
Aspect: molecular function
Evidence codes: IBA biological aspect of ancestor; IDA direct assay

Genes annotated directly (3):
- PHO13 (Pho13p): enables, IBA
- CAALFM_C400700CA (uncharacterized protein): enables, IBA
- PHO15 (4-nitrophenylphosphatase): enables, IDA PMID:30304493; IBA
